# NADH pyrophosphatase activity

Organism: Mus musculus
Source: Gene Ontology annotations
Aspect: molecular function
Evidence codes: IBA biological aspect of ancestor; IDA direct assay; IEA electronic annotation; ISO sequence orthology; ISS sequence or structural similarity

Catalysis of the reaction: NADH + H2O = AMP + NMNH + 2 H+.

Genes annotated directly (6):
- Nudt6 (nudix hydrolase 6): enables, ISS; IBA; IEA; ISO
- Flad1 (flavin adenine dinucleotide synthetase 1): enables, ISS; IEA; ISO
- Selenoo (selenoprotein O): enables, IEA; ISO
- Nudt17 (nudix hydrolase 17): enables, IBA
- Nudt12 (nudix hydrolase 12): enables, ISS; IBA; IEA; ISO; 1 more
- Nudt13 (nudix hydrolase 13): enables, IDA PMID:28755312; IEA

Identifier: GO:0035529
Synonyms: NADH diphosphatase activity; NADH pyrophosphohydrolase activity
Parent terms: is a dinucleotide phosphatase activity
